glycoprotein endo-alpha-1,2-mannosidase activity
Macaca mulatta, Gene Ontology annotations

Catalysis of the hydrolysis of the terminal alpha-glucosyl-(1,3)-mannosyl unit from Glc-Man(9)-(GlcNAc)(2) oligosaccharide component of the glycoprotein produced in the Golgi membrane.

Identifier: GO:0004569
Parent terms: is a alpha-mannosidase activity
Aspect: molecular function
Evidence codes: IEA electronic annotation

Genes annotated directly (1):
- MANEA (mannosidase endo-alpha): enables, IEA
